Organism: Homo sapiens
Source: miEAA, NPInter mature

microRNAs (2):
- hsa-miR-1247-5p
- hsa-miR-877-3p

microRNA set: SLC9A3R1
